GW560109X
Homo sapiens, Probes & Drugs

Targets (14):
- PTK6 (protein tyrosine kinase 6): inhibitor; biochemical pActivity 6.11
- TNIK (TRAF2 and NCK interacting kinase): inhibitor; biochemical pActivity 5.69
- ABL2 (ABL proto-oncogene 2, non-receptor tyrosine kinase): inhibitor; biochemical pActivity 6.09
- SIK3 (SIK family kinase 3): inhibitor; biochemical pActivity 5.72
- RIPK3 (receptor interacting serine/threonine kinase 3): inhibitor; biochemical pActivity 6.19
- HCK (HCK proto-oncogene, Src family tyrosine kinase): inhibitor; biochemical pActivity 5.83
- EPHA1 (EPH receptor A1): inhibitor; biochemical pActivity 6.16
- RIPK2 (receptor interacting serine/threonine kinase 2): inhibitor; biochemical pActivity 7.08
- BCR (BCR activator of RhoGEF and GTPase): inhibitor; biochemical pActivity 7.18
- ACVR2B (activin A receptor type 2B): inhibitor; biochemical pActivity 6.17
- SIK2 (salt inducible kinase 2): inhibitor; biochemical pActivity 6.2
- GAK (cyclin G associated kinase): inhibitor; biochemical pActivity 5.96
- ABL1 (ABL proto-oncogene 1, non-receptor tyrosine kinase): inhibitor; biochemical pActivity 5.92
- RET (ret proto-oncogene): inhibitor; biochemical pActivity 6.4
